pre-mRNA binding (GO:0036002)
Saccharomyces cerevisiae, YeastEnrichr library GO Molecular Function 2018

Set type: genes annotated to a Gene Ontology molecular function

Genes (13):
CWC2 ECM2 MPE1 MRN1 MSL5 MUD2 NAB6 PET54 PRP39 PRP42 PRP8 RPL30 YHC1
